# PMC4458875-ncomms8203-s3.xlsx-GeneLists-TableS2 Related To Figure 3A List Of Gene Classes For All Differentially Expressed Genes After RUNX1 ETO Induction In HE HE2 And Progenitors Cells GO Terms RUNX1

Organism: Homo sapiens
Source: Enrichr library Rummagene transcription factors
Set type: gene sets mined from supplementary tables of open-access papers
Resource: https://rummagene.com/

Genes (41):
ACTN1 AHCY ALOX5 BASP1 CCL17 CENPV CLEC4G CX3CL1 CXCR3 F2RL3 FCER1G FLT3LG FLYWCH1 GET1 GLIPR1 GPR84 IER2 IFITM1 IFITM3 IGSF8 ITGA2B ITGB5 LIN28A MCRIP2 METRN
MPO MYL4 NRGN NT5DC2 PCBD1 PDGFRB PHGDH PIK3R2 PLTP SERPINF1 SLC68A1 SPATA13 TMEM229B TNK2 TROAP USP51

Study: PMC4458875
